Set: TG(20:3(5Z,8Z,11Z)/20:2n6/22:6(4Z,7Z,10Z,13Z,16Z,19Z))
Species: Homo sapiens
Database: Harmonizome dataset HMDB Metabolites of Enzymes
Link: http://www.hmdb.ca/metabolites/HMDB51191
Set type: metabolite
Association: protein-metabolite associations by manual literature curation
Measurement: association by literature curation

Genes (34):
- APOA1 (apolipoprotein A1)
- APOA4 (apolipoprotein A4)
- APOA5 (apolipoprotein A5)
- APOB (apolipoprotein B)
- APOC3 (apolipoprotein C3)
- APOE (apolipoprotein E)
- CD36 (CD36 molecule (CD36 blood group))
- CEL (carboxyl ester lipase)
- CES1 (carboxylesterase 1)
- CETP (cholesteryl ester transfer protein)
- CPT1A (carnitine palmitoyltransferase 1A)
- CPT1B (carnitine palmitoyltransferase 1B)
- CPT2 (carnitine palmitoyltransferase 2)
- DGAT1 (diacylglycerol O-acyltransferase 1)
- DGAT2 (diacylglycerol O-acyltransferase 2)
- LIPA (lipase A, lysosomal acid type)
- LIPC (lipase C, hepatic type)
- LIPE (lipase E, hormone sensitive type)
- LIPF (lipase F, gastric type)
- LIPG (lipase G, endothelial type)
- LPL (lipoprotein lipase)
- MGLL (monoglyceride lipase)
- MOGAT1 (monoacylglycerol O-acyltransferase 1)
- MOGAT2 (monoacylglycerol O-acyltransferase 2)
- MOGAT3 (monoacylglycerol O-acyltransferase 3)
- MTTP (microsomal triglyceride transfer protein)
- P4HB (prolyl 4-hydroxylase subunit beta)
- PLB1 (phospholipase B1)
- PNLIP (pancreatic lipase)
- PNLIPRP1 (pancreatic lipase related protein 1)
- PNLIPRP2 (pancreatic lipase related protein 2 (gene/pseudogene))
- PNPLA3 (patatin like domain 3, 1-acylglycerol-3-phosphate O-acyltransferase)
- PNPLA4 (patatin like domain 4, phospholipase and triacylglycerol lipase)
- SLC27A1 (solute carrier family 27 member 1)
